# renal filtration

Organism: Danio rerio
Source: Gene Ontology annotations
Aspect: biological process
Evidence codes: IMP mutant phenotype

A renal system process in which fluid circulating through the body is filtered through a barrier system.

Genes annotated directly (7):
- bbs9 (Bardet-Biedl syndrome 9): acts upstream of or within, IMP PMID:25742415
- casp9 (caspase 9, apoptosis-related cysteine peptidase): acts upstream of or within, IMP PMID:22479191
- clvs2 (clavesin 2): acts upstream of or within, IMP PMID:34874915
- gla (galactosidase, alpha): acts upstream of or within, IMP PMID:35242583
- kcnq1.1 (potassium voltage-gated channel subfamily Q member 1, tandem duplicate 1): acts upstream of or within, IMP PMID:21931561
- lrp2a (low density lipoprotein receptor-related protein 2a): acts upstream of or within, IMP PMID:35716957
- ocrl (OCRL inositol polyphosphate-5-phosphatase): acts upstream of or within, IMP PMID:22680056; IMP PMID:35716957

Further genes annotated to more specific terms (18):
- anln (anillin, actin binding protein)
- apol1 (apolipoprotein L1)
- cd2ap (CD2 associated protein)
- col4a3 (collagen, type IV, alpha 3)
- col4a4 (collagen, type IV, alpha 4)
- ctnnb1 (catenin beta 1)
- farp1 (FERM, ARH/RhoGEF and pleckstrin domain protein 1)
- inf2 (inverted formin 2)
- iqgap2 (IQ motif containing GTPase activating protein 2)
- myh9a (myosin, heavy chain 9a, non-muscle)
- myo1ea (myosin IEa)
- nphs1 (NPHS1 adhesion molecule, nephrin)
- prkceb (protein kinase C, epsilon b)
- tbc1d8b (TBC1 domain family member 8B)
- thsd7aa (thrombospondin, type I, domain containing 7Aa)
- tmem234 (transmembrane protein 234)
- tmem63c (transmembrane protein 63C)
- tyro3 (TYRO3 protein tyrosine kinase)

Identifier: GO:0097205
Parent terms: is a renal system process
Child terms with annotated genes: glomerular filtration (20)
